Organism: Homo sapiens
Source: Harmonizome dataset GO Biological Process Annotations
Set type: biological process
Association: gene-biological process associations from curated gene annotations
Measurement: association by literature curation

Genes (220):
ACOD1, ADAM10, ADAM17, ADAM8, ADORA2B, ADORA3, AGER, AGT, AGTR1, AIF1, ANKRD17, ANKRD42, ARTN, ATG7, AZU1, BECN1, BMPR2, C1QBP, C3, C3AR1, C5, CALR, CAMK1D, CCL19, CCL2,
CCL21, CCL24, CCL3, CCL5, CCL7, CCR1, CCR2, CCR4, CCR7, CD180, CD28, CD47, CD74, CDH13, CLOCK, CMKLR1, CNR1, CREB3, CREB3L3, CTSS, CX3CL1, CXCL1, CXCL10, CXCL11, CXCL12,
CXCL13, CXCL2, CXCL3, CXCL5, CXCL6, CXCL8, CXCL9, CXCR2, CYP27B1, DDX60, DHX58, DSCAM, EDN1, EDN2, EDN3, EDNRA, EGFR, ELAPOR1, F12, F2RL1, F3, F7, FABP4, FCER1A, FCER1G,
FFAR2, FFAR3, FGF10, FGF16, FGF18, FGF2, FKBP1B, GAS6, GHRL, GHSR, GPRC5B, HSPB1, HYAL2, IDO1, IL12B, IL15, IL16, IL17A, IL17B, IL17C, IL17F, IL17RA, IL17RC, IL18, IL1B,
IL2, IL21, IL23A, IL33, IL33R, IL4, IL6, IL6R, IL6ST, ITGA2, JAK2, KDR, KLKB1, LARP1, LBP, LPAR1, LTA, LY86, LY96, MAPK13, MEGF8, MET, MIF, NCKAP1L, NDEL1,
NLRP12, NOD2, NPY, NPY5R, NRP1, NTF3, NTRK3, OPRM1, OSM, OSMR, PAFAH1B2, PDE2A, PDGFB, PDGFRB, PF4, PF4V1, PIK3CG, PINK1, PLA2G2A, PLA2G7, PPBP, PPM1F, PRKCA, PRKD1, PRKD2,
PTGER3, PTGER4, PTGS2, PTK2B, PTPRJ, RAB12, RAC1, RAC2, RALB, RARRES2, RPS19, S100A12, S100A14, S100A7, S100A8, S100A9, S1PR1, SASH1, SCARF1, SCG2, SCOC, SEMA5A, SERPINE1, SIRT1, SLIT2,
SMAD3, SNW1, SNX4, SQSTM1, STAT5A, STAT5B, STX3, STX4, SUPT5H, TAC1, TGFB1, TGM2, THBS1, THBS4, TIRAP, TLR10, TLR2, TLR3, TLR4, TLR7, TLR9, TMEM102, TNF, TNFRSF11A, TNFRSF1A,
TNFSF11, TNFSF14, TNFSF4, TNIP1, TRAF6, TRIM13, TRIM15, ULK1, USP17L2, VAMP7, VAMP8, VEGFA, VEGFC, VEGFD, WAC, WDFY3, WNT5A, XCL1, ZNF580, ZP3

Gene list: positive regulation of response to external stimulus
Any process that activates, maintains or increases the rate of a response to an external stimulus. (Gene Ontology, GO_0032103)
Link: http://amigo.geneontology.org/amigo/term/GO:0032103
